Organism: Homo sapiens
Source: GenCC gene-disease validity submissions

Genes (2):
- COL4A6 (collagen type IV alpha 6 chain): limited (x-linked, Ambry Genetics)
- FMR1 (fragile X messenger ribonucleoprotein 1): strong (x-linked, Ambry Genetics); strong (x-linked, Labcorp Genetics (formerly Invitae)) PMID:10208170 PMID:16251893; definitive (x-linked, G2P); supportive (autosomal recessive, Orphanet) PMID:36447079

Disease: premature ovarian failure 1
Identifier: MONDO:0010706
